Transcription factor: ZBTB37 (zinc finger and BTB domain containing 37)
Species: Homo sapiens
Database: DoRothEA, low-confidence levels D and E
Confidence scale: A (highest, curated) to E (lowest, predicted from motifs or co-expression)

Confidence E, positive mode of regulation (421):
CELF1 TMEM63A POGZ ZNF345 CLTB CCDC152 ATF7IP NRIP2 PIGG ATXN7L1 TP53INP1 ZNF852 USP33 MED28 CDC42BPA ZNF518A LRIG2 ZNF354C NR2C2 RBM12B ZNF850 CRYZL1 ZNF182 SMG1 GSAP
ZMYM3 HEATR5B ZFP14 ZNF397 BPTF APH1B SPG11 NAPEPLD ZNF621 KIZ CARD8 RFX3 IMPG1 SUDS3 DPY19L4 TRIM66 FAN1 CEP290 ALG10B ZNF587 KCTD7 TTC14 FBXL20 PTPN4 KPNA5
ZNF264 ZNF449 ZSCAN30 ERCC6 NBPF12 BIRC6 INPP4A UBN2 MAP3K1 AGO3 PLEKHA8 IGIP ZNF608 DENND11 MBTD1 OGT ATM TRIM52 ANKRD36C RALGAPA1 FUBP1 CYP2R1 ERI2 NUDT6 MATR3
HAUS3 PPIP5K2 ZNF514 KIDINS220 ZNF780A BDP1 ZNF808 BBS1 DOCK1 MAB21L3 DCAF17 OTUD3 TUT4 STOX2 KLHL3 CASP8AP2 MAP3K2 EYS INVS RABGAP1L UBXN7 PXK CHIC1 CEP295 ZBTB44
BRD10 NBEAL1 HECTD4 FOXJ3 SYCP2 HELZ BBS9 ZNF528 CFLAR USF3 EFCAB13 KMT2C CTPS2 GABPB2 L3MBTL1 CEPT1 VPS13C HYCC2 PSMB6 ANKAR RPAP2 CHD6 MAP3K7 MARCHF1 RUFY2
U2SURP CYB5R5 FAM149B1 NPIPA7 SLC35E2A OGA MED12 NOTCH2NLA STX17 TET2 UBR2 SCAI FER C2CD5 OPHN1 AMY2B JMJD7-PLA2G4B ZMAT1 BLTP1 PUS7L CCDC93 PVRIG EPM2AIP1 POLG2 CPEB2
CFAP54 CLASP2 EXOC1 ZBTB41 R3HDM2 MIPOL1 ORC4 TTLL3 RNF213 PHIP LONP2 CCDC39 ARHGEF6 LRRC37B ERVW-1 ADD3 ZNF717 ZNF678 MSH5 TM7SF3 MRE11 ZNF445 ZNF251 PRKAB2 WDR48
ZNF91 SLF2 MMS22L MLH3 RO60 TSC1 ZKSCAN3 DICER1 RBM33 SLC24A1 ZC2HC1A TNRC6A ARMC2 MED23 SPEF2 ANKIB1 CBFA2T2 MLLT10 DMXL2 CPLANE1 BBS2 VPS13A RUFY3 CATSPERT GNG5
ZNF236 FSD1L CNTRL PTAR1 TMEM147 MTMR3 ZNF546 CRBN MAP3K4 ZMYM1 AVL9 ZNF713 ZC3H6 TTC17 NBPF11 SENP7 SCAF11 STRADA NHLRC2 ZNF624 CEP85L FAM111A ZFYVE16 GPATCH2L DDHD1
NBPF10 FIGN TTBK2 THAP6 MTX3 ELK4 CFAP70 CDC14B PEX1 CEP97 ZNF708 SRRM1 SNX14 NHLRC3 LNPEP CEP57L1 EXOC6B RBM41 ZNF611 SNRNP48 ICE2 SP110 SHPRH BRWD3 UTS2B
FBXO3 LRRK2 ZNF736 TEX56P SPDYE5 BCLAF3 CEP250 NICN1 ZNF780B GATAD1 LCOR CAPN3 SPRY3 ACVR2A STAG3 RASA1 USP49 TET1 UBAP1L ZNF70 NSD3 BTBD8 SYNRG GOLGA8N FBXO15
FAM228B ZNF737 ABHD18 INTU KANSL3 SKP2 HMBOX1 DNAAF9 EPG5 ZNF471 MYO9A KATNAL2 ZNF704 AKAP11 XAF1 XPNPEP3 POLI CCDC191 GOLGA8R NIN ARHGAP12 BAZ2B RNPC3 DMTF1 ZC3H12B
ATXN3 PDE6C TUB PRR4 TMEM161B KLHL28 WDR11 KANSL1L RALGPS1 STX7 ZNF573 ZNF417 HERC1 ZNF891 FBXL4 MRPS12 QSER1 STARD9 ZNF793 LYST SMAD4 ANKRD26 ALMS1 USP48 AKAP9
SLC25A40 MDM4 NLRP1 KMT2A PHC3 SETDB2 CASD1 DDX17 ARL17A INO80D LRCH3 CCDC14 ZNF175 NCBP3 ZNF318 C8orf44 MARF1 KCNMB3 CNEP1R1 SLC25A5 KIF27 CTDSPL2 CEP126 KIF3A ZNF292
XPO7 WDPCP NBPF9 SLC35E3 IKZF2 RABL2A CDKL5 ZNF846 GPALPP1 N4BP2L2 ATXN1 ATAD2B MRTFB TIA1 GANC DIP2A BBIP1 KIAA1328 VPS13B RCOR3 SOX6 PNISR CCP110 C2orf68 ARID4A
ANAPC4 MON2 PKN2 ZFYVE26 ZC3HAV1L ASXL3 ZNF674 APAF1 BRWD1 ZDHHC21 PIAS2 DCP2 TCP11L2 ANKRD36 SMARCC2 DOP1A ZDHHC17 ARL10 RFX7 EZH1 CBX5 ANKRD36B GIT2 NFAT5 TNRC6B
ETFBKMT FSIP2 TRMT13 TRMT10B PROX2 ZNF280D LSM11 CAPRIN2 TAB3 TMEM212 NKTR SOS1 INTS4 ACVR2B CARF OSGEPL1 ZBTB25 EIF3K NCOA2 CEP44 AGO4
